Disease: autosomal recessive limb-girdle muscular dystrophy type 2L
Species: Rattus norvegicus
Database: Rat Genome Database disease ontology annotations
Description: An autosomal recessive limb-girdle muscular dystrophy that has material basis in homozygous or compound heterozygous mutation in the ANO5 gene on chromosome 11p14.
Identifier: DOID:0110284
Synonyms: anoctaminopathy; LGMD2L; limb-girdle muscular dystrophy type 2L
Parent terms: is a autosomal recessive limb-girdle muscular dystrophy
Evidence codes: ISO sequence orthology; ISS sequence or structural similarity

Genes annotated directly (3):
- Ano5 (anoctamin 5): ISO from CTD; ISO from OMIM; ISO from ClinVar PMID:16199547; 4 more
- Fktn (fukutin): ISO PMID:17044012
- Tnni3 (troponin I3, cardiac type): ISO from ClinVar PMID:11735257
